STK11 (serine/threonine kinase 11)
Homo sapiens, KEA3, PhosphoSitePlus 2021 library

Content: substrates from PhosphoSitePlus

Substrates (24):
BRSK1 BRSK2 CDKN1A CRTC1 MARK1 MARK2 MARK3 MARK4 MELK NUAK1 NUAK2 PAK1 PRKAA1 PRMT5 PTEN SIK1 SIK2 SIK3 SMAD4 SNRK STK11 STRADA TP53 YAP1
